Gene set: OLIG2
Species: Homo sapiens
Database: Harmonizome dataset Pathway Commons Protein-Protein Interactions
Description: oligodendrocyte lineage transcription factor 2. This gene encodes a basic helix-loop-helix transcription factor which is expressed in oligodendroglial tumors of the brain. The protein is an essential regulator of ventral neuroectodermal progenitor cell fate. The gene is involved in a chromosomal translocation t(14;21)(q11.2;q22) associated with T-cell acute lymphoblastic leukemia. Its chromosomal location is within a region of chromosome 21 which has been suggested to play a role in learning deficits associated with Down syndrome. [provided by RefSeq, Jul 2008] (NCBI Entrez Gene Database, 10215)
Link: http://www.ncbi.nlm.nih.gov/gene/10215
Set type: interacting protein
Association: protein-protein associations from low-throughput or high-throughput protein-protein interaction data
Measurement: association by data aggregation

Genes (6):
- SRRM1 (serine and arginine repetitive matrix 1)
- EP300 (EP300 lysine acetyltransferase)
- NKX2-2 (NK2 homeobox 2)
- SOX10 (SRY-box transcription factor 10)
- CUL3 (cullin 3)
- SOX8 (SRY-box transcription factor 8)
